Transcription factor: RCOR2 (REST corepressor 2) (part 1 of 2)
Species: Homo sapiens
Database: TFLink, small- and large-scale evidence

Targets (4428):
ARRDC3, CRKL, GID4, RAVER1, NTMT1, ISM1, KPTN, PKM, NCR3LG1, KRT7, PCYT1A, NNT, PIERCE1, CCDC47, TGOLN2, SEC61A2, CSTF3, MAPK13, PTPRK, TMEM255A, CKS2, GLS2, QKI, SLC23A1, C8G,
PSMB2, BMS1, SMOX, DECR2, ERMARD, TMED3, DTX4, RABL2B, FAM117B, KLF5, FIBP, EEF1B2, METTL2A, PRODH2, SUGT1, ZNF709, MBD2, JADE1, RAB42, GLYATL1, GPT2, TRNP1, TARS2, SKAP2, SLC35B1,
ZNF250, TRPV4, EEF2K, SLC25A36, FGL1, EYS, SCNN1A, TBC1D13, C1D, SAMD10, SGSM1, SLC25A42, MCAT, OGT, ABCA5, IPO9, RPL32, INTS12, ZMPSTE24, DDIT4, H2AC6, ORAI1, STOM, ABCB6, DENND2C,
HDAC11, AFP, FAU, OSBPL8, BRF2, RRN3, FAM135A, SPAG16, ZNF708, TOM1, N4BP2L1, CYB5D2, CEP128, TBC1D19, SRI, NKD1, TINAG, NDEL1, HINFP, ANG, KDM3B, EARS2, CCT3, MASP1, BICD1,
VKORC1, RPS15, SLC3A2, BARHL1, MEGF8, COG1, GPBP1L1, PARG, EPRS1, USP31, PSMD1, GOLGA1, ALKBH1, RPL31, SPAST, ZNF460, ZNF226, RAP1GAP, FAAH, GALE, BPIFB1, USP32, DDB1, AP4B1, MARCHF9,
PPP5C, LSM5, TMEM183A, ZNF606, CELSR3, SNRPC, NPPB, DGUOK, CTSH, SNX22, PSTK, RAB11FIP3, ANKRD46, CPE, CES2, SSUH2, RAB2B, RAD51AP1, INO80B, RNF7, UBASH3B, PI4KA, CPSF6, CCDC15, GFI1,
FAF2, ABCB4, ZFAND5, IQCE, PSMD9, C15orf40, RNF125, UROD, GPT, HIPK1, EIF2B5, METRN, PLA2G6, NEK11, RETREG2, TRAK2, GSAP, ZNF843, SUSD2, PHF8, HMOX1, SBNO2, CLNS1A, MEX3D, CCZ1,
PTP4A1, RPL23, AGGF1, KIAA0586, PJA2, PCM1, CHAMP1, TINAGL1, VAV1, CYP4V2, ATOH8, SCD, ACSM2B, FGF14, RABEP1, ALG11, SNRPB, MFNG, TRIM50, TSPO, NOP10, RAB31, ANKRD63, TXNDC15, EBF4,
CDC14B, MDP1, PARD6B, GFI1B, SAFB2, GADD45A, U2AF2, MZT2B, SPATA13, CNOT1, CHP1, SLC12A6, SPTLC2, MCL1, APBA3, AP1G2, RNF215, ALCAM, GPSM1, SLC12A4, MLIP, CATSPER4, TYW1, MOGAT2, SMG7,
PPP1CB, GLMP, FKBP14, INHBE, FAM13A, CLDN6, FN1, TCP11L1, ZBTB4, MVP, IFITM2, ANKRD24, ZFAND2B, RPL7, KPNA4, EPB41L2, FBXO48, FBLL1, UMODL1, HDLBP, ZNF839, RUNDC1, SSBP1, MAFK, ACSM1,
SH3D19, ZNF341, CISH, SLC51B, ADNP, PER2, PNPLA7, TRABD2A, UBE2V2, PRRC1, QTRT2, OGFOD2, CYSTM1, TMEM182, PSRC1, THOC7, RHOBTB2, PCCB, QRICH1, TNRC18, BCO2, PHOSPHO1, TRPM6, RIPOR1, HIF1A,
TACC2, FOSL2, NOP16, NR4A1, RMND5A, TTC27, SCAMP1, NACC2, TRAPPC14, RAI1, ARG1, HSPA1B, PUDP, PORCN, APOL1, GGT5, PIP5K1B, BCL7B, PDK4, ICMT, EPHA2, NSD3, CGGBP1, DISC1, RSPH3,
KDM2A, CLDN23, SLC2A1, WRAP53, NEK6, PLEKHA3, BDH1, C9orf40, NET1, NOL12, SLC38A2, ZSCAN12, YARS1, CCDC116, ZBTB12, RNF207, GLI1, CDK5RAP2, XRRA1, MAP2K4, UBQLN4, GORASP2, ANLN, RHEX, GPHN,
GRIK4, EFNA3, DBI, ANO10, CYP4F12, DCUN1D3, ATF6, BACH1, NUP93, TSGA10, SLC13A5, FAM174C, EEF1A1, AURKA, NFX1, LSM4, TOR1A, NBPF19, REXO4, CHCT1, COMTD1, PNPLA4, WDR36, IGF2BP3, DALRD3,
CD320, CEMIP2, SBNO1, NR2F6, RAN, SMURF1, UXS1, TSNAX, EPHX1, SEPTIN11, ANAPC15, PLD1, FAM161B, FUCA2, LIN37, CLP1, NBEAL1, ZZEF1, ICA1L, TXNDC12, DENND1C, B3GAT3, MICAL3, CBFB, CCDC124,
ABCC11, UTRN, H2BC15, MSANTD3, S100A2, NSMCE2, ZKSCAN3, UAP1, TRIM24, SRP54, C1orf52, ALG3, ALG1L1P, ACVR1, RAB1A, AASS, GGT1, SLC25A40, MXRA8, EHD2, NDUFC2, STAU1, RNF14, TRMT10B, GPATCH3,
HSD17B14, EIF5B, MRPL11, RAI14, TP53, RSPH1, CADM2, CDK9, ANKAR, SLC9A1, ZNF324, SLC16A5, HPS4, CNOT6, ITGAL, KLHDC10, RSBN1L, PIP5K1A, ITGB5, PIP5KL1, WASF3, NUP205, SH2D6, SYT17, SCML1,
CRB2, MOGAT1, KDM3A, TTC39A, FOXO1, SLC1A4, SCAP, RAB11FIP5, ELF1, HRCT1, CIAO2B, EEF1AKMT4-ECE2, TUFM, SEPTIN10, CEBPG, ARSF, CPD, NDUFS7, NKAIN1, VRTN, USP40, ZNF581, BATF, ERCC5, GAN,
GGA1, FPR1, GPX1, MYC, FAM110A, CCDC198, CGB1, SNRPG, ZBTB20, TNFAIP8, LARP1, POLR3K, TIMM50, STIM1, TFCP2, DZIP3, CASC3, SLC23A2, EDC4, EXOC3L4, RCAN3, COL8A2, MGME1, TNFAIP3, ATAD2,
LSM12, TOLLIP, PDE4C, TSPAN4, CYP19A1, DEAF1, TPST1, GK5, SH3PXD2B, SPATA1, ECH1, TRAM1, NODAL, DNAH14, HILPDA, BNIP1, GBA1, C8A, ZNF783, ACTB, SCNM1, E2F6, RRAGA, AIMP2, IL40,
FMNL2, GTF2F1, SCAND1, METAP1, RC3H2, CA13, INO80B-WBP1, VARS1, ZMAT1, SH2D5, ATXN7, GABARAPL1, HERC4, ADAMTSL5, MAEA, TENM4, RPL18, PRDX6, KPNB1, SREK1, DAGLB, FGGY, DR1, SEMA4C, LILRB3,
SUB1, ZNF593, EPS8, ST3GAL6, SPTBN1, APOA2, ZFX, SLC25A16, NOMO3, NR1I3, AZIN1, SFPQ, HOOK2, PDK2, NBL1, ALKBH6, CDC25C, ELL3, RAC1, STUB1, ZNF276, RBX1, UEVLD, TSR3, LMBR1,
PLEKHF2, COMMD1, RBAK-RBAKDN, PLXNC1, CCNC, PKP3, TTBK1, ERI2, ELAVL1, CARD19, TGFBR2, CELSR1, EPN1, TTLL6, SAC3D1, SLC29A3, IER3IP1, ATF7, ZNF217, HGD, C6orf47, EXOC1, SVIL, DMPK, MKNK2,
SMG6, NEMF, PDSS1, RSRC2, PROX1, PRCD, CDC42BPG, APLF, APOC2, PLEKHA8, ANKRD13C, GNPNAT1, SMIM14, DPY30, KIF13B, KDM5B, SLC40A1, OPRL1, PEBP4, PIGB, MRPL3, CSK, TRIM15, TOMM22, NXN,
PSMC2, CSNK1G3, C2orf72, CRIP3, SLC17A2, LCMT1, PHLDA1, HNRNPF, SNRPE, NME6, TNFRSF19, PEX14, FBXW9, SLC25A13, SRXN1, ARPC3, LRRC9, SP100, ZUP1, GPX4, CSPP1, GCFC2, LRRC75B, SNUPN, STK17A,
PDXP, TMEM170A, MMACHC, LRRC8E, DBF4B, MAB21L4, KDSR, KRR1, S100P, MAP2K6, RAB11FIP1, HEATR6, ARID2, ELK3, WSB1, PHB2, ASPSCR1, ZNF507, ZCRB1, TRIM8, PHF20, ELMOD3, KIAA1755, CITED2, PIAS2,
ATP5MC2, CYP8B1, PSMB9, H1-4, DUSP3, SEC14L1, TMEM169, CDC37L1, NCOA7, KCTD18, TSEN54, SFT2D1, PRPF40A, TYW5, SNRPD2, CLK3, CASKIN2, NBR1, TTLL13, IL6ST, SLC49A4, ZDHHC12, ANAPC7, SNAPC1, TBC1D1,
KDM7A, SPC25, APBB2, DERPC, DCLRE1B, PRPSAP2, ZER1, NDUFAF3, AZIN2, TMEM134, SERPINA7, RPRD1B, TMEM245, SF3A3, N4BP1, CCDC125, TRIM41, RNF115, PFKFB2, GARNL3, SERPINA4, ENTPD5, PRDM10, RPS15A, TBCB,
PRMT1, AHSA2P, PKD1, PRKCD, GPD1, THADA, C2, CASZ1, ZNF768, PSMD11, CNOT8, RAB17, SINHCAF, EMILIN1, MIXL1, TOP1MT, SNX21, GPRC5C, SCYL1, LAMTOR2, HYAL3, CCDC88A, RAMP2, CD40, HECTD3,
CDAN1, SPPL2A, NUTM1, CAMK2N1, THNSL1, MOB1A, NLN, TTI2, LPIN1, TBC1D16, PNKD, FNDC4, EIF5A2, TMEM45A, PDXDC1, OGFR, GADD45B, ZNF346, ANKS3, SOCS3, POLR1G, EFL1, RELL1, DUSP10, THSD4,
DAPK2, CERS1, FKBP7, SYMPK, GNB1, SFI1, ERCC2, INTS10, PLAGL2, LRRCC1, GABRE, ARHGAP27, DDX52, ARAP1, INO80C, ASPH, BCL2L11, SPON2, MTM1, NEK4, ABCA7, RXRB, CNNM1, CSRNP1, SELENOP,
UVRAG, CHFR, TMC7, CYLD, GZF1, RAD18, P2RY6, BACE1, AK9, SPOCD1, NFAT5, MRM1, NUBPL, RPE, MAGOH, IL5, RBBP5, DIP2C, GRSF1, NEK2, NCDN, FARP1, NRL, ATE1, CCDC192,
TAF15, MINPP1, NEDD4L, RBM4B, RPL13, ZNF19, OR2F1, MARCHF8, ADGRA3, LAMP1, STIP1, LSAMP, VSIG10, ANKRD6, ACTN4, DSC2, PRKAB2, AXIN2, ABCD3, MTIF3, PROKR1, H2AC11, RAB5B, NOL4L, RND2,
ASPHD1, THOC5, CACNB1, CYGB, DLX6, SNX5, CDK4, EPS15, PTOV1, B4GAT1, AKAP10, ANKRD23, GNA11, UGGT1, MPG, WDHD1, CCDC144NL, BPNT1, FLVCR2, TCAF1, DMKN, EXO1, ICAM1, SNRNP25, BCL2L1,
FAAH2, SRPK1, PPP2R5A, TNS1, PIK3R1, CAP2, PTPN23, ALB, TAF1, BORCS7-ASMT, SNRPB2, PRLR, SSH1, LIG1, FBXO28, ELOVL2, JAK2, FLOT1, RCOR3, DGAT2, UHRF1, MRPL16, PSMB7, HTR5A, NAA20,
AP3S2, CPNE2, MTR, PHYHIP, METTL15, MCC, SNRPD3, PER1, SDHC, RGMB, SMAD6, SKIC2, LIMK2, CCT2, CST5, IFT46, DOCK6, SYT8, ADGRB3, RNASE11, STPG1, SLC38A7, GAB1, ABTB3, POLR1E,
RASAL2, ENO3, NTNG1, CCDC88B, SIL1, EMC1, MMD, UNC80, ORM1, ANKUB1, PGBD5, COPS5, KIF2C, GAS2L1, LMAN1L, DHX38, IMPA1, NEK3, GPX2, CUEDC1, MTHFD1L, TBCEL, SERPINA1, WDR59, STEAP1,
CHTF8, PSMD12, SERPINA10, MPHOSPH9, IL1R1, RALGAPA1, FAM43A, USP2, NFIA, PAQR9, TARS3, ZNF862, CCDC38, UTS2B, SEPTIN8, DDC, STAT1, RRP1, PNPLA2, MRPS2, CCDC159, RSPRY1, FBXO17, MRPL51, TESC,
S100A11, ANKRD13D, FBXO2, RAB30, PPM1D, ASB1, CELSR2, CLPB, ZNRF1, DCXR, QTGAL, VRK3, ZNF532, PXK, VAMP1, ZNF500, SPOCK2, ACOT2, SMIM12, FAM86B1, SERTAD3, NPC2, TMEM170B, SLC38A6, TOB2,
LTAP1, H1-0, DTD2, DTWD2, POLR2A, ETFB, ADCY10, HELQ, RAB11A, DESI2, ZFP30, HLTF, ANKRD13A, EXOC2, DONSON, SLC51A, FBXO36, AFM, C18orf54, SAMD4B, KCTD3, DCUN1D4, SPNS1, HDGF, ADCY9,
SGK1, EHD4, C8B, METTL9, BPIFB2, HLF, COX8A, SLC9A7, H2AX, AGO2, SERPINB6, CA8, TMEM127, FIGN, IFT20, GMFG, TGM5, GGT7, PGLYRP2, PUM2, ACOX2, TKFC, ADORA2A, ZKSCAN4, SLC7A2,
PIKFYVE, FBRS, TMUB2, FAN1, CACTIN, ITPRID2, CCDC90B, HEXA, ZNF20, ZNF490, CAGE1, ZC3H7B, F2RL1, SEC23IP, TAFA5, ECI2, IPO8, XRN1, HCN3, NAT8, OGG1, ATP5MC1, UBAP1L, IQGAP2, WDR20,
HOXC9, GIPC2, FBXL9P, RAP2A, KAT2A, PKP4, SDHAF3, SMG8, LRRC59, MERTK, GALT, ZNF611, GNE, ALPK2, MAMDC2, TAOK3, KDM4B, GALNT12, MLLT3, MASTL, DKK1, STIL, ZNF263, LTBP1, VPS36,
DGCR8, RNF24, PTAR1, LDB1, MEST, WDFY1, HACE1, STK17B, HEBP2, KIF12, TRIB1, EXOC3L1, UQCRC1, ACTN3, OS9, RGS3, NCEH1, HERPUD1, WWC2, FCHO2, HOXC6, KLF11, MND1, PPP6R1, LGALS8,
GJC2, CASTOR1, MAP3K13, FCGR2A, CEACAM1, ST6GALNAC6, TCEA1, PTPN1, DPY19L3, TPM1, METTL26, TNFRSF10C, ST3GAL1, IFI30, TAF6, ATP2A2, ALDOA, GINS3, UPP2, S1PR4, POLG, TSC2, MSMP, PIAS1, SRPK2,
SPG21, TOX4, ATG16L1, CA5A, CAPNS1, YTHDC1, CFAP418, TMEM87B, CORO1C, CDCA2, SLC2A9, CASTOR3P, COPS8, OLFM1, B9D2, NIP7, SLC7A1, ITIH4, TVP23C, ATAD1, SLC19A1, ZNF580, SLC25A51, FNBP1, BUD31,
ZSCAN2, ALDH3B1, LGR4, PIPOX, DGKE, PIGL, CCDC69, DUS2, TMEM50B, PARN, CLIC1, PITPNA, RNF13, IL1RAP, SOD1, ANKRD20A4P, IFNGR1, FAM227B, BEND6, KANSL1, SLMAP, CCL20, EZH2, VPS13C, STARD9,
ACSL5, TAP2, CDK12, RBBP8, CLTC, ALG10B, KLF16, TAS2R14, CCDC18, AXL, ACSS2, TIMM21, VPS52, PGPEP1, ARID3A, ARB2A, PTPA, MRO, FOXA1, DUSP7, SLC39A7, MARS1, MRPS15, COG7, PLG,
DHX16, EAPP, TBCCD1, SCAMP5, EIF2B3, STX2, ACAA2, NUCLEOLIN, IFIT3, MVB12A, ZNF385C, ARHGEF2, DMXL2, ZGPAT, PRPF6, TMC6, COLEC11, ITGB7, CEP76, HADHB, DIAPH1, NOMO1, PODXL2, KIF21A, HDAC1,
KIF16B, CDC42EP4, GPRC5B, REV1, PRTG, PIGP, NR2F1, PBK, SCN1A, GSR, AP2A2, POLR2M, BCAP31, KLHL24, HAUS8, SETD1A, CDYL, SF3A1, ABCA4, CERS6, RFX2, JAML, GCHFR, SSC5D, ARFGEF2,
PON2, TSLIG3C, ZNF514, CCZ1B, GATAD2A, PEAK3, VPS51, PAFAH1B1, NQO2, GRM2, GOLIM4, PTGES3L, SRARP, SPG7, KMT2C, RILP, FBXO15, CBLN3, RPS14, SLC26A6, CRIPTO, IDH1, HSPA1L, P3H2, NADK2,
CA9, KANTR, PPP2R1B, SHLD1, SLC27A4, LRRD1, LLGL2, SH3BGRL2, COMMD2, TUB, EVI5L, ATG4B, CATSPERG, MINDY1, ZNF700, F11, CNIH2, CHD1L, PLPP1, PDIA5, PCID2, ATF7-NPFF, GAMT, UBIAD1, PPP1R3C,
SEPHS2, FHIP2B, TMC8, POGLUT3, MYRF, UBXN8, HJV, ACY3, SOX6, ING1, ACSL3, ETV6, NKIRAS2, TDP1, PCBD2, NR6A1, RPS6KB1, CFAP126, WDR43, USP4, ZNF101, INPPL1, DDX1, PIWIL2, IL7,
LTO1, SPATA24, ATP6V1H, H2AC4, ANXA9, ISG20, APMAP, VTA1, PDE11A, NDUFB9, ACOT6, APOA1, ZNF423, TMED9, CEP250, MAPDA, SMN1, C2orf78, ADRM1, PNPLA6, U2SURP, PSMA5, SEC24B, CC2D1A, TMEM91,
SLC41A3, POLR2D, SH3GL1, TVP23B, RGL2, CREM, H2BC17, NFATC3, SETDB2, CAB39L, SETD5, KCNH6, TRIAP1, PDXK, DDX18, MACF1, ABHD12, VARS2, MFSD12, GRIN3B, LYZ, CUX1, ITGA7, MX2, PCLAF,
TTLL12, FERMT1, TLR3, YIF1A, DIXDC1, FLRT3, MAB21L3, RHOBTB3, CGRRF1, VMP1, RBIS, RNF19B, TCAIM, NAGLU, KIFC1, ELOVL3, CD2BP2, TRAPPC4, ENTPD6, MYO9B, IFT70B, FGA, MBL2, ADGRG1, FKBP1A,
KRT8, RPL7A, SVOP, CNEP1R1, WNK4, PHF12, ARF5, CRAT, CLIP1, SLC6A12, RNF146, ATXN7L3B, SGPL1, COIL, ITGB1BP1, CYTH1, ELOVL6, C8orf76, BICRA, GNB2, ZKSCAN8, PHF11, SLC35A3, S100A4, CTNND1,
FAM8A1, RPEL1, HNF1A, RPS2, PEX5, FAHD1, GLDC, OSBP2, DCTD, BTN3A3, ACD, CEP57, E2F1, DNAAF4, UGT2A3, RESP18, PDE12, BCL9L, TOB1, CASP10, LPIN2, DDAH2, FOXN3, FOXK2, SNX10,
CCL16, DFFA, NCAPG2, SMG1, TGDS, ADM, OXSR1, PRH1, NPM3, ADAP1, HNRNPL, DNAJC16, ARPC4-TTLL3, VGLL4, PRR4, CTH, UBFD1, ATP6V1G2, PPP6C, CPSF1, BBOX1, ZFHX2, CHUK, HAL, PPP1R37,
PPARGC1A, GMEB1, LUC7L2, NINJ1, NOC3L, RANBP3, POLR2C, SERAC1, CMPK1, YEATS4, ANKRD31, PLD6, ARK2N, LRSAM1, SPRED1, GAL3ST1, CDK18, CDC42EP1, DRG2, ALG5, ARF1, IFFO1, PSME2, DEF6, MXRA7,
FBXO9, AKNA, ZFR, SULT2A1, IKZF4, JAG1, KSR1, ZBED8L, SCN4B, FAM162A, DIAPH2, CYB561A3, RPL13A, RRP8, EHBP1L1, DQX1, DNAJA2, TSEN2, VSNL1, PLXNB2, PGAM5, AKT2, PLEKHA5, C9orf85, LDHA,
PSMD6, COLGALT1, APOB, CASP3, SLC24A1, ICAM5, ZNF57, ZBTB14, HEMK1, TRMT11, RBM25, AKAP1, CDK5RAP3, DLGAP5, RIN2, DNAJB11, PRIMPOL, MUS81, POLN, RPS6KB2, KCNB1, COMMD5, SLC25A1, ELOVL5, CIPC,
PHLDA3, ADA, DRC4, AANAT, BBS10, STRADB, G6PC3, ZNF587B, CLCN7, CYP51A1, CRTC1, F12, PPAN, NEDD4, VPS16, IER5L, UBE2E3, BBLN, KNTC1, LAPTM4B, TPM4, ZNF277, PPM1B, SPOP, WDR18,
FKBP5, CASP8, TRPV2, RTF1, XYLB, SLC46A1, RAD54L, CRACR2B, ALDH3A2, RASSF4, ST7L, BDP1, CCNP, GFM1, ACBD4, DPP3, CAPG, SRP72, TYK2, ANXA4, IKZF3, SLC13A3, H6PD, FAHD2A, GCLM,
SPATA12, MTOR, KAT8, PRRC2A, SLC38A11, MICB, APAF1, UQCRQ, ANAPC16, INAVA, NUP107, NMT1, LIN28B, ZNF790, PEF1, ANGPTL8, ADSS1, ARHGAP4, SLC27A5, GJB1, PHGDH, RNF43, SLC35C1, DMGDH, ELL,
GTF3C2, PSD4, TRAF7, NIPSNAP1, C12orf57, EVL, FCGRT, NR1D1, UBA6, AP5S1, PLCH1, HNRNPUL2-BSCL2, CMC2, CDKN3, OPA1, FAH, MYO19, NID1, ISG20L2, ELN, DAB2IP, SLC60A2, FRG1, SERPINA5, WDR38,
TMEM63A, MXI1, SEC22C, PKLR, DCTN1, HSD17B6, ACAA1, STAR, SARDH, GRAMD2B, BORCS7, FEM1A, MTHFD2, PDCL, SLC22A11, FBXO46, PIGU, ZNF222, ANXA2, PCSK1N, STEAP1B, KPNA7, STX16, DNMT1, MCAM,
SCARB1, HYAL2, VWC2L, DHRS4L2, GALK2, SLC22A23, ZNF439, P4HA1, CUL3, YJU2, SPSB3, DGKA, NEXN, CKAP5, CCL15, GLTPD2, GTF2A1, GPR17, STK36, WWOX, NLRC4, PGAP2, TMA16, MAST4, SCO2,
ATP6V1C1, RPL12, PLOD3, NUDT8, AP1B1, TRIM74, DBP, H3C1, DDX28, H2AC21, JAM3, TMPRSS9, SEZ6L2, CFDP1, SMPD4, EMG1, DAD1, CCAR1, FTO, ACKR2, C20orf204, TNS3, SAMM50, NECAB3, LOXL4,
PIN1, C11orf68, SP6, DDX17, SPECC1L, DEXI, ADGRL1, WASHC5, GRAMD4, GET1, PTPRN, IQANK1, RP9, RBCK1, PMVK, MRPL54, ZNF775, DAO, TIMM23B, SEMA4B, PPP2CB, RGR, VPS33A, PXT1, ZNF608,
DOT1L, CORO2A, TADA3, ARHGAP40, VPS25, SH3GLB1, YAP1, HEATR4, SACM1L, PAH, SMC3, NECAB2, WRNIP1, HDAC5, SLC45A4, WDR11, RBM17, PLCXD2, SORT1, STRN3, AKR1D1, PIGBOS1, ARHGAP11B, ERLEC1, ZNF441,
SNX4, PUM1, TCERG1, GPAT3, KLHL11, TRAPPC3, KIF27, C19orf12, IGLV1-51, MYH9, ZNF282, MRPS17, AMMECR1L, METTL22, STMN3, TSFM, VCAN, PASK, USP54, SECTM1, CBX1, DRG1, LACTB, MTCL2, RAB5IF,
SEMA3G, SHPRH, H1-2, HSPE1, VPS13A, SRPRA, SPATS2, NDUFB7, MAN2C1, AADAT, DYNLT4, MGRN1, SNRNP27, ATL2, KCTD8, HPX, NUDT7, LMCD1, PAFAH1B3, TMPRSS6, LHFPL5, PTDSS1, RAVER2, DIO1, TSPAN10,
MARVELD2, PWWP2A, NOXO1, PGK1, SLC39A8, EXTL1, PSMD7, DENND3, CSF2, SNX27, COX14, KRAS, TRAPPC9, PI4K2A, CRISPLD2, TECPR2, PTP4A2, VGF, PLEC, NFXL1, ANKRD11, CAPN12, CIDEC, NACAD, ASXL1,
NDRG3, MYADM, PGRMC2, PLOD1, CTDSP2, PALM, NDFIP1, CIP2A, SH2B1, LAMTOR1, FRAT2, RSRC1, ZNF84, UBR1, FBXO44, GCKR, RITA1, MSTO1, CIRBP, WBP1, ZNF143, FAM182B, PIH1D1, RRM2, SAXO1,
PCF11, ZDHHC18, CAMSAP2, CCDC83, ACER2, AGRN, GMFB, ZMYND8, APC, NHLRC1, NFE2, ASB3, KGD4, HNRNPUL2, PTPN11, GLUD1, CDK2AP1, HYCC2, MOB4, TPT1, AARS2, GOLPH3, RFX1, C1orf56, MAFG,
PARP2, SLC25A35, GCNT2, UNC93B1, RPS24, CP, STXBP3, AGA, TENT4A, BIRC5, MAPRE1, HMGB1, ENTPD8, TIPARP, PHC3, L3MBTL1, C19orf25, DPH1, DYM, B4GALT4, IFRD1, MTG1, ESS2, SP110, SHOC2,
EXOSC8, CD8A, ARX, HPD, HTD2, PGBD3, MAPK8IP2, SLC47A1, UBAP2, RAB4B, SMCHD1, KXD1, NDE1, SIRAL2, SRGAP2, SPRY4, SVBP, YLPM1, SCAI, ZFYVE27, DNAJC8, PSMB5, CAPN2, CPSF4, P2RX7,
XPO1, PYM1, MAST2, AMBRA1, CALM1, SERPINB8, SLC25A45, TNS2, GCLC, IGKV6D-41, SLC17A6, PPP2R3B, SDC2, RAB39B, LAP3, ACTR3B, SIRPA, WNT2B, ACTL6A, USP37, DOCK7, ALG10, PIK3IP1, AGL, NDUFA3,
ZNHIT6, CLMN, MYO1B, FRA10AC1, YWHAH, TOMM34, FAM20C, DHRS12, INSM2, EGLN2, DENND2B, PKMYT1, MAF, SLC25A20, ATP7B, RNF168, CYCS, C18orf21, ARPP19, TPH2, CPNE8, MTIF2, PRRT1B, SNPH, MTDH,
NDUFS1, GMPS, TMCO6, STX4, FZD5, LRRC23, TMEM268, SLF2, GALNT2, CENPU, TFE3, UBA52, DNAI1, SLFN12, FAXDC2, HMG20B, SRF, H3-3A, MRPL46, TTC9B, CACNG5, MMS19, MDH1, PTK6, NAPA,
SHFL, RBM4, CTTN, CFAP74, RHPN2, SELENOM, CEP295, AJUBA, SLCO4A1, PIGT, NDUFB4, HMGN3, LRBA, HTRA2, RFC1, UBTD1, RAB26, NKPD1, POLR1H, HPCAL1, CALU, SULT2B1, DNAH2, SACK1H, PSMC4,
HNRNPC, ZFYVE16, TDRD7, C12orf76, NEK1, SNX29, TM4SF5, PSMC3, H2AJ, TMSB10, KTN1, SPMIP6, FUBP1, PARD6A, LRRC37B, GTF2H2C, SLC12A1, TSPEAR, PROSER2, RPL38, PRM3, SLC7A6OS, RELB, RIPK1, SLC29A1,
VEZF1, GTPBP3, CNBD2, LRRC40, CCPG1, LAMTOR5, RANBP6, ILK, ISOC2, RREB1, RCC1L, MYEOV, RAP1GDS1, PBX3, SLC38A10, LRRC28, PSMG4, RMI2, SLC25A30, MAPRE2, ZNF436, HCAR3, SUGP2, SVIP, NEURL2,
TREX1, TMEM259, OSER1, TRA2B, SFN, CREBRF, ASTE1, TRMT1, SCRT1, JSRP1, MT1G, MTHFSD, PDCD7, JUP, CKB, GPCPD1, LGALS2, C17orf58, UTP11, HPR, MATR3, TRIR, PLEKHA6, DYNLT2B, CENPT,
MYO1C, MAPKAPK3, DDX31, NRIP1, BRIP1, BBC3, BRI3BP, TUBA1C, MCCC1, TMEM167B, DYNC1I2, BAAT, ABCC6, NAV2, AFG3L2, WDR87, C3orf38, NEU4, CTDSP1, S100PBP, CHODL, SPCS2, AQP3, ABCF3, STEAP2,
KANK2, TXN, E2F4, NGRN, BMF, SUCLG2, RBM14, RPS6, INSR, SULT1A1, TLE1, FERMT2, MTERF1, NOSIP, SGMS1, WASHC2C, IRF2, VTN, RBPJ, PSTPIP1, NLK, MZB1, MAPK1IP1L, MARCHF4, C14orf93,
NLRP14, HSD17B11, SOCS4, C3, RAPGEF3, REEP6, LOX, CCDC57, GOLM2, SWSAP1, ABHD18, ZNF846, RPL26, HINT1, SORL1, CYB5B, CD300LG, TGFBI, CEBPB, PEX3, KCTD9, PHF19, SEH1L, NDST1, GTF2E1,
RPL23A, HACL1, LSM2, OTUD3, YKT6, CDKN1A, LEMD3, AMOTL2, CFAP206, ZMAT5, RNF114, PDZK1, SLC71A3P, PPP5D1P, SSR1, HPS3, TRIP4, ACBD6, SH3YL1, LUC7L, EPOR, AHCY, JMJD1C, MOGAT3, PDS5A
